# trehalose metabolic process

Organism: Nakaseomyces glabratus CBS 138
Source: Gene Ontology annotations
Aspect: biological process
Evidence codes: IEA electronic annotation; IMP mutant phenotype

The chemical reactions and pathways involving trehalose, a disaccharide that consists of two molecules of glucose and is isomeric with sucrose.

Genes annotated directly (4):
- NTH2: acts upstream of or within, IEA
- TPS1 (alpha,alpha-trehalose-phosphate synthase (UDP-forming) TPS1): acts upstream of or within, IEA
- TPS2 (trehalose-phosphatase TPS2): acts upstream of or within, IMP PMID:39853120; IEA
- NTH1: acts upstream of or within, IMP PMID:39853120; IEA

Further genes annotated to more specific terms (2):
ATH1, SNF1

Identifier: GO:0005991
Synonyms: mycose metabolic process; mycose metabolism; mykose metabolic process; mykose metabolism; trehalose metabolism
Parent terms: is a disaccharide metabolic process
Child terms with annotated genes: trehalose catabolic process (3)
